GO term: ATP hydrolysis activity
Species: Candidozyma auris
Database: Gene Ontology annotations
Description: Catalysis of the reaction: ATP + H2O = ADP + H+ phosphate. ATP hydrolysis is used in some reactions as an energy source, for example to catalyze a reaction or drive transport against a concentration gradient.
Identifier: GO:0016887
Synonyms: adenosine 5'-triphosphatase activity; adenosine triphosphatase activity; adenosinetriphosphatase activity; ATP hydrolase activity; ATP phosphohydrolase activity
Parent terms: is a ribonucleoside triphosphate phosphatase activity; part of ATP-dependent activity
Aspect: molecular function
Evidence codes: IEA electronic annotation; IMP mutant phenotype

Genes annotated directly (3):
- B9J08_002424: enables, IEA | contributes to, IEA
- MDR1 (Mdr1p): enables, IMP PMID:36836283
- CDR1 (ATP-binding cassette multidrug transporter): enables, IMP PMID:36836283; IEA

Genes annotated directly: enables, IEA (131):
- B9J08_000018
- B9J08_000032
- B9J08_000092
- B9J08_000175
- B9J08_000223
- B9J08_000264
- B9J08_000435
- B9J08_000573
- B9J08_000657
- B9J08_000659
- B9J08_000705
- B9J08_000818
- B9J08_000880
- B9J08_000912
- B9J08_000924
- B9J08_000969
- B9J08_000979
- B9J08_001136
- B9J08_001258
- B9J08_001271
- B9J08_001297
- B9J08_001338
- B9J08_001442
- B9J08_001461
- B9J08_001581
- B9J08_001704
- B9J08_001724
- B9J08_001774
- B9J08_001842
- B9J08_001893
- B9J08_001899
- B9J08_001939
- B9J08_002126
- B9J08_002146
- B9J08_002173
- B9J08_002193
- B9J08_002212
- B9J08_002232
- B9J08_002346
- B9J08_002388
- B9J08_002491
- B9J08_002615
- B9J08_002618
- B9J08_002675
- B9J08_002823
- B9J08_002855
- B9J08_003172
- B9J08_003189
- B9J08_003323
- B9J08_003338
- B9J08_003663
- B9J08_003771
- B9J08_003774
- B9J08_003778
- B9J08_003808
- B9J08_003828
- B9J08_003832
- B9J08_003892
- B9J08_003896
- B9J08_004108
- B9J08_004294
- B9J08_004338
- B9J08_004344
- B9J08_004430
- B9J08_004446
- B9J08_004452
- B9J08_004504
- B9J08_004721
- B9J08_004726
- B9J08_004766
- B9J08_004850
- B9J08_004853
- B9J08_004913
- B9J08_004932
- B9J08_004970
- B9J08_004992
- B9J08_005033
- B9J08_005044
- B9J08_005166
- B9J08_005186
- B9J08_005190
- B9J08_005258
- B9J08_005418
- B9J08_005430
- B9J08_005436
- B9J08_005452
- B9J08_005478
- CDR2
- CDR4
- CJI97_000039
- CJI97_000097
- CJI97_000167
- CJI97_000479
- CJI97_000659
- CJI97_000706
- CJI97_000825
- CJI97_000836
- CJI97_001481
- CJI97_001551
- CJI97_001635
- CJI97_001872
- CJI97_001933
- CJI97_001995
- CJI97_002232
- CJI97_002385
- CJI97_002435
- CJI97_002560
- CJI97_002759
- CJI97_002869
- CJI97_002879
- CJI97_002911
- CJI97_003244
- CJI97_003398
- CJI97_003738
- CJI97_003880
- CJI97_003905
- CJI97_004171
- CJI97_004192
- CJI97_004494
- CJI97_004510
- CJI97_004516
- CJI97_004948
- CJI97_004997
- CJI97_005513
- CJI97_005535
- CJI97_005702
- CJI97_005705
- PMR1 (Ca(2+)/Mn(2+)-transporting P-type ATPase PMR1)
- RAD51 (recombinase RAD51)
- SNQ2 (ATP-binding cassette transporter)
- STE6

Genes annotated directly: contributes to, IEA (5):
- B9J08_001105
- B9J08_001141
- B9J08_003467
- B9J08_005042
- B9J08_005341
